sensory perception of salty taste (GO:0050914)
Mus musculus, miEAA, GO Annotations indirect mature

microRNAs (1):
mmu-miR-5116
